microRNA set: mmu05310 Asthma
Species: Mus musculus
Database: miEAA, miRWalk Pathways mature

microRNAs (6):
mmu-let-7a-5p, mmu-miR-466l-3p, mmu-miR-125b-5p, mmu-mir-483, mmu-miR-298-5p, mmu-miR-351-5p
